Gene list: PMC4009444 F2
Species: Homo sapiens
Database: Enrichr library PFOCR Pathways 2023
Study: PMC4009444
Set type: genes read from a pathway figure of a published paper
Resource: https://pfocr.wikipathways.org/

Genes (10):
SMAD5, SMAD4, BMP6, HFE, BMPR2, IL6, STAT3, JAK1, SMAD1, JAK2
